nonstriated muscle morphology variant
Caenorhabditis elegans, WormBase phenotype annotations

Any variation in the morphological appearance of the nonstriated muscle compared to control animals.

Identifier: WBPhenotype:0000923
Parent terms: is a muscle cell morphology variant
Child terms with annotated genes: sex muscle morphology variant (2); pharyngeal muscle morphology variant (8)

Genes whose perturbation gives this phenotype (1):
- elp-1 (Echinoderm microtubule-associated protein-like elp-1;HELP domain-containing protein): (RNAi) WBPaper00034698

Further genes annotated to more specific terms (10):
ceh-51 egl-31 emb-4 imp-2 phm-2 phm-3 pxl-1 sem-5 unc-82 unc-89
